PMC9307778-41467 2022 31919 MOESM8 ESM.xlsx-CRISPRI SCREEN FDR0 1 SE Down-Unnamed 13
Homo sapiens, Enrichr library Rummagene signatures

Study: PMC9307778
Set type: gene sets mined from supplementary tables of open-access papers
Resource: https://rummagene.com/

Labelled down (10):
BAG3, CP, DOCK4, EDN1, HUS1, KLHL24, LIN9, SLCO4A1, TNF, ZMIZ1
